Transcription factor: KMT2B (lysine methyltransferase 2B)
Species: Homo sapiens
Database: ChEA3 tissue library, heart
Content: genes co-expressed with the factor in samples of this tissue

Co-expressed genes (300):
BICRA, PRRC2A, SIN3B, MLLT1, REXO1, PTPN23, ANO8, CIC, SCAF1, LRCH4, CSNK1D, TMEM94, GAK, CHERP, BAG6, MGRN1, CLASRP, AHDC1, PHRF1, PRR12, INPP5E, GIGYF1, SEMA4C, MAP2K7, ERF,
CRTC1, BAP1, SETD1A, XAB2, PACS2, ATN1, DOT1L, MAPK8IP3, MBD6, INTS1, STARD3, RFX1, STRN4, RAI1, AP2A2, UBE2O, INPPL1, MBD1, DAB2IP, BCAR1, INTS11, TAB1, TNPO2, RNF31, CNOT3,
PRKD2, ARHGEF1, RAB11FIP3, CCAR2, ZNF276, CPSF7, VARS2, GIT1, RABL6, POLDIP3, ANAPC2, TEAD3, TBC1D10B, POLL, SCRIB, MED24, MARK4, ATG4B, ATG2A, CTDSP2, FAM193B, IGHMBP2, SMPD4, KDM6B, AGAP3,
GTF2IRD1, PLCG1, RAB40C, CTBP1, MED15, LDB1, ZNF512B, RANBP10, ZNF777, ZC3H3, KLHDC4, PCGF2, SYNGAP1, MED25, CCDC97, NDOR1, RNF44, B4GALT3, NISCH, PRPF6, EVL, DENND4B, AGPAT1, DHX34, RARA,
PPP2R5D, SH2B1, ARHGEF17, SBF1, DDX51, SUPT5H, UNK, DPH1, TAF6, INO80E, GRIPAP1, MARK2, PIAS4, USP36, SART1, AKT2, RUSF1, GTF2H4, TYK2, AKAP17A, INTS15, LENG8, ACIN1, CXXC1, PHF2,
FHIP1B, FOXP4, NELFA, LSM14B, TBCD, POLR3E, PLXNB1, ZBTB48, QARS, CABIN1, PCED1A, SF3A2, DHX30, FBRSL1, TUBGCP2, TBC1D13, NELFCD, SEC24C, SPPL2B, TJAP1, PCIF1, MUM1, LRP5, GDI1, BRF1,
ADAMTS13, TNK2, PRR14, MLST8, TMEM86B, MATCAP1, PRPF19, TOP3B, COASY, TAF1C, PI4KA, SGSM3, DAZAP1, GNB2, ZNF467, RANBP3, NUP62, RALGDS, MIB2, PAK4, UBTF, WDR6, EIF3G, GSK3A, ATXN7L3,
HDAC7, SZRD1, PPP1R37, NELFB, SKI, ASPSCR1, DCAF15, KAT2A, SNAPC4, GPS1, RHOT2, PPIL2, CPSF1, SF1, TSNARE1, HDAC10, MAP2K2, RELA, AGER, GORASP1, PXN, UBALD1, DLG4, SLC12A9, CNTROB,
ARRDC1, SRP68, MAP1S, NOTCH1, ZNF496, RAVER1, HDAC6, WASH2P, PNKP, DPH7, TCEA2, HDGF, ZNF517, LAMA5, TELO2, MEGF8, OSBPL7, SLC25A6, REPIN1, DDX54, UBA1, EGLN2, PEX5, ACAP3, GABBR1,
PCNX3, AAMP, MEPCE, TBC1D22B, PSMD3, GLYR1, RTKN, XRCC3, PAF1, PITPNM1, ATXN7L2, ANKRD13B, ZNF444, FGD1, FARSA, PTPRU, SHC2, ACVR1B, CDK11B, CCDC22, DHPS, ASXL1, PALM, NCKAP5L, ACTR1B,
PTDSS2, JUP, SRF, PPP6R1, PIP5K1C, ANKRD11, RAPGEFL1, ZNF598, IRF2BPL, GET4, ARHGAP39, RNPS1, EDC3, MSL1, SMG5, TM9SF4, TATDN2, HNRNPUL1, TTC31, RGL2, SOX12, GBA2, YJU2B, PI4KAP2, TMEM201,
PTOV1, FBXL12, CTDSP1, PUF60, TRAF7, ZDHHC8, SYVN1, STK11IP, ABCA2, RPL29, NFKB2, RGS12, ELL, WDR5, PPP6R2, APH1A, SEPTIN8, PPP1R26, MED22, PGAP3, TBC1D3L, ZNF213, MORC2, ARHGAP23, CDIP1
